# Arf6

Organism: Mus musculus
Source: miEAA, NPInter mature

microRNAs (10):
mmu-miR-291a-3p, mmu-miR-294-3p, mmu-miR-295-3p, mmu-miR-302a-3p, mmu-miR-302b-3p, mmu-miR-302c-3p, mmu-miR-302d-3p, mmu-miR-7a-1-3p, mmu-miR-7b-5p, mmu-miR-878-3p
